# increased papilloma incidence

Organism: Mus musculus (genes given as human orthologs)
Source: Harmonizome dataset MPO Gene-Phenotype Associations
Set type: phenotype
Association: gene-phenotype associations from phenotyping studies of knockout mice
Measurement: association by various assays depending on phenotype

greater than the expected number of benign tumors consisting of villous or arborescent outgrowths of fibrovascular stroma covered by neoplastic epithelial cells occurring in a specific population in a given time period (Mammalian Phenotype Ontology, MP_0002014)

Genes (32):
GSTP1, KRT14, ERRFI1, MMP8, CD34, ATP2C1, KRAS, XPA, PAQR3, FHIT, PRKCH, PPARD, SFN, STAG1, TTC7A, TNFRSF1A, PRKCA, KIT, CDKN2A, KRT9, AURKB, ATP2A2, MAPKAPK5, CYLD, TP53,
RINT1, KITLG, KLF10, PDCD4, TNFRSF1B, CDK11A, EGR1

Link: http://www.informatics.jax.org/searches/Phat.cgi?id=MP:0002014
